# negative regulation of behavioral fear response

Organism: Mus musculus
Source: Gene Ontology annotations
Aspect: biological process
Evidence codes: IDA direct assay; ISO sequence orthology

Any process that stops, prevents or reduces the frequency, rate or extent of behavioral fear response.

Genes annotated directly (3):
- Drd1 (dopamine receptor D1): involved in, IDA PMID:40335693
- Nr3c1 (nuclear receptor subfamily 3, group C, member 1): involved in, ISO
- Cck (cholecystokinin): involved in, ISO

Identifier: GO:2000986
Synonyms: negative regulation of behavioural fear response
Parent terms: is a negative regulation of defense response; is a negative regulation of behavior; is a negative regulation of fear response; is a regulation of behavioral fear response
Regulates: negatively regulates behavioral fear response
